Gene set: Macacine alphaherpesvirus 1 tegument protein VP22 (gene: UL49)
Species: Homo sapiens
Database: Enrichr library Virus-Host PPI P-HIPSTer 2020
Set type: human proteins that interact, or are predicted to interact, with a virus or viral protein
Resource: http://phipster.org/

Genes (72):
USH1G, CDKN2C, ANKRD49, BARD1, TCERG1, ANKRD30BL, MEIS3P2, YWHAQ, ESR1, STAT1, UBC, MSN, HSPA4, SF3A1, BAIAP2L2, RPS27A, ANKRD20A1, GRB2, CDK2, ANKRD23, YWHAB, CCDC87, ASB4, ANKRD20A5P, UBB,
NEDD8, AGAP1, EP300, ZSCAN10, MEIS3, A8MQB9, MEIS1, ANKAR, PPP1R27, YWHAG, ATM, PRPF40A, MEIS3P1, ANKS1B, HSPA8, YWHAZ, ACAP2, MTPN, STX11, ANKRD24, ANKRD36B, H2BC21, STAT3, ILK, RAD23B,
UBQLN3, ISG15, SRC, YWHAH, UHRF1, CUL5, UBD, H4C1, POTEJ, CSNK2A1, PPP1R12A, NOTCH1, EZR, YWHAE, ASB18, SFN, ASB16, ANKRD37, APP, ANKRD66, SUMO2, POTEE
